Set: Apoptosome
Species: Homo sapiens
Database: Enrichr library Jensen COMPARTMENTS
Set type: proteins located in a subcellular compartment
Resource: http://compartments.jensenlab.org/

Genes (74):
- ACSL5 (acyl-CoA synthetase long chain family member 5)
- AGAP2 (ArfGAP with GTPase domain, ankyrin repeat and PH domain 2)
- AKT1 (AKT serine/threonine kinase 1)
- ANP32A (acidic nuclear phosphoprotein 32 family member A)
- APAF1 (apoptotic peptidase activating factor 1)
- APIP (APAF1 interacting protein)
- ASMTL (acetylserotonin O-methyltransferase like)
- BCL2L1 (BCL2 like 1)
- BCL2L11 (BCL2 like 11)
- BCL2L12 (BCL2 like 12)
- BECN1 (beclin 1)
- BIRC2 (baculoviral IAP repeat containing 2)
- BIRC3 (baculoviral IAP repeat containing 3)
- CASP10 (caspase 10)
- CASP12 (caspase 12 (gene/pseudogene))
- CASP2 (caspase 2)
- CASP3 (caspase 3)
- CASP4 (caspase 4)
- CASP6 (caspase 6)
- CASP7 (caspase 7)
- CASP8 (caspase 8)
- CASP9 (caspase 9)
- CCT2 (chaperonin containing TCP1 subunit 2)
- CFLAR (CASP8 and FADD like apoptosis regulator)
- CHAC1 (ChaC glutathione specific gamma-glutamylcyclotransferase 1)
- CIAO2A (cytosolic iron-sulfur assembly component 2A)
- CRADD (CARD and death domain containing adaptor protein)
- CSE1L (chromosome segregation 1 like)
- CYCS (cytochrome c, somatic)
- DFFA (DNA fragmentation factor subunit alpha)
- DFFB (DNA fragmentation factor subunit beta)
- DIABLO (diablo IAP-binding mitochondrial protein)
- EFHD2 (EF-hand domain family member D2)
- EIF3M (eukaryotic translation initiation factor 3 subunit M)
- ELAVL1 (ELAV like RNA binding protein 1)
- ENDOG (endonuclease G)
- FADD (Fas associated via death domain)
- FAS (Fas cell surface death receptor)
- GZMB (granzyme B)
- HSPA4 (heat shock protein family A (Hsp70) member 4)
- HSPB1 (heat shock protein family B (small) member 1)
- HSPB2-C11orf52 (HSPB2-C11orf52 readthrough (NMD candidate))
- HSPB3 (heat shock protein family B (small) member 3)
- HTRA2 (HtrA serine peptidase 2)
- HTT (huntingtin)
- IFT43 (intraflagellar transport 43)
- KCNJ6 (potassium inwardly rectifying channel subfamily J member 6)
- LGALS3 (galectin 3)
- MAPK10 (mitogen-activated protein kinase 10)
- MAPK8 (mitogen-activated protein kinase 8)
- MCL1 (MCL1 apoptosis regulator, BCL2 family member)
- MINDY3 (MINDY lysine 48 deubiquitinase 3)
- MTCH1 (mitochondrial carrier 1)
- NAIP (NLR family apoptosis inhibitory protein)
- NELFB (negative elongation factor complex member B)
- NLRC4 (NLR family CARD domain containing 4)
- PARP1 (poly(ADP-ribose) polymerase 1)
- PCSK9 (proprotein convertase subtilisin/kexin type 9)
- PIDD1 (p53-induced death domain protein 1)
- PMAIP1 (phorbol-12-myristate-13-acetate-induced protein 1)
- PTMA (prothymosin alpha)
- PTRH2 (peptidyl-tRNA hydrolase 2)
- RNF217-AS1 (RNF217 antisense RNA 1)
- RTL10 (retrotransposon Gag like 10)
- TBX22 (T-box transcription factor 22)
- TNFRSF10A (TNF receptor superfamily member 10a)
- TNFRSF10B (TNF receptor superfamily member 10b)
- TNFRSF19 (TNF receptor superfamily member 19)
- TNFSF10 (TNF superfamily member 10)
- TP53 (tumor protein p53)
- TRIAP1 (TP53 regulated inhibitor of apoptosis 1)
- UACA (uveal autoantigen with coiled-coil domains and ankyrin repeats)
- XIAP (X-linked inhibitor of apoptosis)
- ZBTB33 (zinc finger and BTB domain containing 33)
